Secretory cells, Skin
Homo sapiens, singleCellBase

Subtypes: Secretory (glandular) cells; Secretory papillary; Secretory reticular
Papers: Single-Cell Lymphocyte Heterogeneity in Advanced Cutaneous T-cell Lymphoma Skin Tumors | Genome-wide transcriptome analysis of the STAT6-regulated genes in advanced- stage cutaneous T-cell lymphoma | Human Dermal Fibroblast Subpopulations Are Conserved across Single-Cell RNA Sequencing Studies
Tissue: Skin

Markers, PMID 31010835 (1):
SCGB1B2P

Markers, PMID 32438399 (1):
SCGB1B2P

Markers, PMID 33385399 (5):
COL18A1 PTDGS WIF1 ID1 APCDD1

Markers, PMID 33385399 (4):
- CCN5 (cellular communication network factor 5)
- MFAP5 (microfibril associated protein 5)
- SLPI (secretory leukocyte peptidase inhibitor)
- TSPAN8 (tetraspanin 8)
